Organism: Homo sapiens
Source: ChEA3 tissue library, skin
Content: genes co-expressed with the factor in samples of this tissue

Co-expressed genes (300):
TNRC6B, BICC1, MIDEAS, DPYSL2, TTC39C, PPP2R5C, RBMS3, GCNT4, ANXA2P3, JAK3, EYA3, CHP1, ARID5B, ACTG1P11, ACTG1P2, ATXN1, SEC22B, SAR1A, RP11-111F16.2, ELMO1, RP11-490K7.1, MOB1A, ACVR2A, RP11-553P9.1, PHACTR2,
EEF1A1P2, CTD-2063L20.1, TAPBP, MARCKS, PRXL2C, LILRA2, EEF1A1P22, RP11-288E14.2, EEF1A1P8, NABP1, STAT2, PDXDC2P, SERPINA10, LHFPL5, GAPDHP38, LRTM1, RAP2B, EEF1A1P36, RUNX1T1, SRSF6, TANK, PHC3, LYL1, RPS18P13, RPS16P9,
LY9, RP11-9D8.1, EIF4A1P4, ACTG1P19, SEPTIN7P2, FTLP3, PHKG1, ACTBP11, EEF1A1P33, ADRA1A, FNIP1, MIER1, SLC30A7, RP11-229P13.2, EEF1A1P28, GAPDHP72, HSP90AA6P, RPL7P47, CPN2, HSD17B2, RPL21P129, CRTAM, RP11-64K7.1, NPM1P33, RP11-12M9.4,
MRPS36P1, EEF1A1P25, HAVCR2, AC018738.2, FGD2, C1orf198, CTD-2554C21.2, RP11-468E2.4, MARCKSL1P2, ZNF442, EEF1A1P14, FTLP2, PPP1CB, JAZF1, CAPZA1, EEF1A1P29, IFITM2, EEF1A1P42, KLHL6, TOR1AIP2, SLC2A5, PSME2P2, CYP3A43, EEF1GP1, SLA2,
SLAMF6, SEC31A, PLA2G2D, RP13-93L13.2, F2RL3, PTPN7, NPM1P5, TRAF5, NPIPB4, PBOV1, MYO18A, SH3BGRL, FAM47E, RPL3P12, SLC41A2, ACTBP9, RP5-988G15.1, TLK1, FOS, RP11-278L15.6, RP11-267J23.1, EEF1A1P19, RPL21P127, DRC8, ACTBP7,
RPL3P3, CYP17A1, GLRXP3, CSNK2A2, GAPDHP20, CAMK2D, IYD, FAM114A1, SPCS2P4, NDUFV2P1, GLRA3, RHEX, FKBP1C, KLRK1, CLEC2D, RP11-677N16.1, CSNK1A1, NUDT3, RP11-118F2.2, CTC-543D15.1, PKD1L2, NCOA1, TSHZ2, C6orf62, OTUD6A,
APOBEC3G, RP11-208P4.1, RPL21P7, IAPP, ACAP1, XRRA1, LSM12, BBIP1, CCL22, RP11-745O10.4, CASP1, RPL5P27, TMEM33, PLEKHH2, GALR1, ANXA2P1, NLRC3, RPL15P3, NAIP, CYTH4, NBPF17P, EEF1A1P38, RP11-9J18.1, RP11-439L8.2, ZBTB20,
AC073551.1, ATP5F1AP3, RC3H1, STRN3, IRAK4, LAIR1, GAPDHP69, CD37, PCDHB13, RP11-648O15.1, NPM1P51, RPL3P8, RP11-451O18.1, MEIS1, RP11-378G13.2, AMY1A, RP1-72A23.3, PLXDC1, CLEC7A, SNTB2, RP11-254A17.1, SERPINB9, ACOXL, ANXA2P2, OLA1P3,
ACSM2A, RPL3P1, SPECC1L-ADORA2A, RBBP5, RPL3P7, UBE2D4, TMEM191C, RP11-889L3.1, RP4-725G10.3, RPL7P26, RAPGEF6, TLR10, RPL21P106, CTTN, DIPK1A, ARHGAP9, RP11-85G20.2, MPV17L, RCSD1, TBL1XR1, SNX20, FBXL20, ZC3H12D, ANKRD12, RPS6P20,
MYO1F, TAF1L, AC139143.2, ARHGAP42P4, AC156455.2, APOL4, GAPDHP70, SCN3B, ENTPD1, RPL3P9, RPL3P5, RP11-453N18.1, RP11-548H18.2, GSTM2, PRDM2, ARSG, SLC66A1LP, ATP6V0D2, SHISAL2A, STRC, PTEN, RP11-169K16.8, POLN, CNP, PSG10P,
IL12B, RP11-118H4.1, TRIM38, GATAD2B, RP11-568K15.1, FTLP5, RP11-134K1.2, ZDHHC8BP, EIF2S3, LSP1, GPX7, PIP4K2A, CISD1P1, ZNF233, RP11-136I14.3, TMEM263, SLC16A4, AMY1B, EXOC3L2, CAGE1, AC006386.1, AC012005.1, NBPF25P, ADAM3A, AL354828.1,
BORCS5, RIPOR2, HS3ST3B1, ADH5P4, ARHGEF15, NUGGC, AC010886.2, EEF1A1P26, RP11-24H1.1, KCTD19, RPL15P18, HIVEP3, PARP14, CLUL1, FMO5, SIGLEC8, RDH16, TRAPPC2, RP11-777J24.1, ATRX, RPL4P1, CTA-242H14.1, CFAP97D1, VENTX, AC079834.1

Transcription factor: ETV6 (ETS variant transcription factor 6)
